Organism: Rattus norvegicus
Source: Gene Ontology annotations
Aspect: molecular function
Evidence codes: IBA biological aspect of ancestor; ISO sequence orthology; ISS sequence or structural similarity

Genes annotated directly (1):
- Dxo (decapping exoribonuclease): enables, ISS; IBA; ISO

GO term: mRNA 5'-diphosphatase activity
Catalysis of the removal of a 5' terminal diphosphate from the 5'-triphosphate end of an mRNA, leaving a 5'-monophosphate end.
Identifier: GO:0034353
Parent terms: is a polynucleotide 5'-phosphatase activity; is a pyrophosphatase activity; is a catalytic activity, acting on RNA
